Structure: ABplaapap
Species: Caenorhabditis elegans
Database: WormBase anatomy annotations
Description: embryonic cell
Identifier: WBbt:0005887
Parent terms: is a embryonic cell

Genes expressed here (8):
- cnd-1 (Neurogenic differentiation factor 1): WBPaper00040986; WBPaper00031983
- egl-18 (Putative transcription factor egl-18): WBPaper00004833
- elt-6 (Transcription factor elt-6): WBPaper00004833
- hcp-3 (Histone H3-like centromeric protein hcp-3): uncertain, WBPaper00005281
- hlh-2 (Helix-loop-helix protein hlh-2): WBPaper00002826
- nhr-2 (Nuclear hormone receptor family member nhr-2): uncertain, WBPaper00002779
- pes-1 (Forkhead box protein pes-1): WBPaper00001926
- ten-1 (EGF-like domain-containing protein;Teneurin-1;Tox-GHH domain-containing protein): WBPaper00025239

Genes expressed here: WBPaper00040986 (30):
- alr-1 (Homeobox ARX homolog alr-1)
- attf-2 (AT hook Transcription Factor family)
- cdc-5L (Cell division cycle 5-like protein)
- ceh-21 (Homeobox protein ceh-21)
- ceh-41 (Homeobox domain-containing protein)
- dhhc-10 (Palmitoyltransferase)
- dpl-1 (Transcription factor dpl-1)
- dsl-1 (Delta-like protein dsl-1)
- eef-1A.1 (Elongation factor 1-alpha)
- egl-27 (Egg-laying defective protein 27;GATA-type domain-containing protein)
- eor-1 (C2H2-type domain-containing protein;Zinc finger protein)
- F16B12.6 (DUF7747 domain-containing protein)
- fkh-4 (Forkhead box protein fkh-4)
- gadr-1 (pseudo)
- hlh-3 (Helix-loop-helix protein 3)
- hmg-1.2 (High mobility group protein 1.2)
- lin-26 (Transcription factor lin-26)
- lir-2 (C2H2-type domain-containing protein)
- mnm-2 (Zinc finger protein mnm-2)
- myrf-2 (Myelin regulatory factor homolog 2, N-terminal)
- nfyb-1 (Nuclear transcription factor Y subunit nfyb-1)
- nhr-171 (Nuclear receptor domain-containing protein)
- pbrm-1 (Bromo domain-containing protein;HMG box domain-containing protein)
- R144.3 (C2H2-type domain-containing protein)
- saeg-2 (Suppressor of activated egl-4 protein 2)
- sdz-28 (BTB domain-containing protein)
- sma-9 (Transcription factor sma-9)
- sup-37 (C2H2-type domain-containing protein)
- swsn-7 (ARID domain-containing protein;SWI/SNF chromatin remodeling complex subunit swsn-7)
- T22C8.3 (C2H2-type domain-containing protein)
